Organism: Caenorhabditis elegans
Source: Alliance of Genome Resources disease annotations
Evidence codes: IEA electronic annotation

Associated genes (6):
- acn-1 (Inactive angiotensin-converting enzyme-related protein): implicated via orthology, IEA based on ACE (Hsa)
- dbl-1 (Protein dbl-1): implicated via orthology, IEA based on NODAL (Hsa)
- gly-3 (Polypeptide N-acetylgalactosaminyltransferase 3): implicated via orthology, IEA based on Galnt1 (Mmu)
- K03B8.6 (uncharacterized protein): marker via orthology, IEA based on MMP9 (Hsa)
- ser-1 (G-protein coupled receptors family 1 profile domain-containing protein): implicated via orthology, IEA based on Htr2b (Rno)
- zmp-5 (Peptidase metallopeptidase domain-containing protein): marker via orthology, IEA based on MMP2 (Hsa)

Further genes annotated to more specific terms (217):
aakg-1, acdh-13, act-1, act-2, act-4, adt-3, ahr-1, aipl-1, ant-1.1, ant-1.2, ant-1.3, ant-1.4, bec-1, C27A7.3, C27F2.4, C47E12.2, C53A5.17, cav-1, ccb-1, cdh-1, ced-3, ced-5, ced-9, ceh-28, cfz-2,
clp-1, clp-3, clp-4, clp-6, clp-7, cmd-1, coa-5, cox-15, cox-6B, cpl-1, cri-2, csq-1, cts-1, cyp-14A1, cyp-14A2, cyp-14A4, cyp-14A5, cyp-23A1, cyp-33A1, cyp-33B1, cyp-33C1, cyp-33C11, cyp-33C12, cyp-33C2, cyp-33C3,
cyp-33C4, cyp-33C5, cyp-33C6, cyp-33C7, cyp-33C8, cyp-33C9, cyp-33E1, cyp-33E2, cyp-34A1, cyp-34A10, cyp-34A2, cyp-34A5, cyp-34A6, cyp-34A7, cyp-34A8, cyp-34A9, cyp-35A1, cyp-35A2, cyp-35A3, cyp-35A4, cyp-35A5, cyp-35B1, cyp-35B2, cyp-35B3, cyp-35C1,
cyp-35D1, cyp-36A1, dach-1, daf-12, daf-2, daf-9, deb-1, dlg-1, dnj-18, drr-2, egl-17, egl-19, egrh-1, egrh-2, elac-2, elt-1, elt-2, elt-4, enol-1, enpp-1, F25B4.7, F44B9.8, F46A8.3, F49F1.11, F49F1.18,
F49F1.9, fat-3, fat-4, fhod-1, fln-1, fnip-2, fshr-1, gas-1, glp-1, gpd-1, gpd-2, gpd-3, gpd-4, gsnl-1, hira-1, hlh-8, hsp-60, hum-8, ifa-1, ifa-3, ifb-2, ifc-1, igdb-2, jph-1, K07E3.4,
K12C11.1, lag-1, lat-1, lec-10, lec-6, lec-7, lec-8, lec-9, let-23, let-60, lev-11, lgg-2, lin-12, lin-45, lmn-1, lmp-1, lmp-2, mab-9, mks-1, mlc-1, mlc-2, mlc-4, mlc-5, mlp-1, mls-1,
mlt-4, mom-5, mtcu-1, mthf-1, mtpn-1, mua-3, mua-6, mup-2, myo-1, myo-2, myo-3, myo-5, ndua-7, nduf-2.2, nhr-48, nmat-1, nmat-2, nsun-1, nsun-5, ogt-1, orai-1, osm-5, pld-1, pop-1, ptp-2,
rfc-2, scav-1, scav-2, scav-3, scav-4, scav-5, scav-6, sco-1, sdhd-1, sec-10, sma-6, sos-1, spe-15, sptf-1, src-1, src-2, srp-2, srp-6, srp-7, srp-8, stim-1, tag-68, tax-6, timp-1, tni-1,
tni-3, tni-4, tnt-2, tnt-3, tnt-4, unc-22, unc-27, unc-54, unc-62, unc-78, ver-1, ver-3, ver-4, W09G3.7, Y105C5A.24, zag-1, ZK484.7

Disease: heart valve disease
A heart disease involving one or more of the four valves of the heart (the aortic and mitral valves on the left and the pulmonary and tricuspid valves on the right).
Identifier: DOID:4079
Synonyms: heart valve diseases; Valvular Heart Disease; Valvular Heart Diseases
Parent terms: is a heart disease
Child terms with annotated genes: tricuspid valve disease (1); rheumatic heart disease (15); pulmonary valve disease (20); mitral valve disease (12); aortic valve disease (191); Heart Valve Prolapse (9); Cardiac Valvular Dysplasia (2)
